Organism: Mus musculus
Source: miEAA, miRWalk GO mature

microRNAs (5):
- mmu-miR-19b-3p
- mmu-miR-7b-5p
- mmu-miR-301b-3p
- mmu-miR-9-5p
- mmu-miR-124-3p

microRNA set: GO0006012 galactose metabolic process
